GO Cellular Component Annotations 2015
Organism: Homo sapiens
Source: Harmonizome

## nos2-cd74 complex
A protein complex comprising nitric oxide synthase 2 and CD74. This stable complex formation is thought to prevent CD74 degradation by caspases. (Gene Ontology, GO_0035693)
Genes: CD74

## lipopolysaccharide receptor complex
A multiprotein complex that consists of at least three proteins, CD14, TLR4, and MD-2, each of which is glycosylated and which functions as a lipopolysaccharide (LPS) receptor that primes the innate immune response against bacterial pathogens. (Gene Ontology, GO_0046696)
Genes: BCL10, HSPD1, LY96, TLR4, TRIL

## cleavage body
A nuclear body that contains proteins involved in pre-mRNA 3'-end cleavage and polyadenylation, such as DDX1, CSTF2 and CPSFs, as well as the transcription factors TFIIE and TFIIF. Cleavage bodies are localized adjacent to Cajal bodies and are involved in mRNA3'-end processing. (Gene Ontology, GO_0071920)
Genes: CSTF2, DDX1

## extrinsic component of omegasome membrane
The component of the omegasome membrane consisting of gene products and protein complexes that are loosely bound to one of its surfaces, but not integrated into the hydrophobic region. (Gene Ontology, GO_0097629)
Genes: ATG14, ULK1, ZFYVE1

## laminin-10 complex
A laminin complex composed of alpha5, beta1 and gamma1 polypeptide chains. (Gene Ontology, GO_0043259)
Genes: LAMA5, LAMB1, LAMC1

## polysomal ribosome
A ribosome bound to mRNA that forms part of a polysome. (Gene Ontology, GO_0042788)
Genes: FMR1, LARP4B, NR0B1, NUFIP2, RPL7A

## aryl hydrocarbon receptor complex
A protein complex that acts as an aryl hydrocarbon (Ah) receptor. Cytosolic and nuclear Ah receptor complexes have different subunit composition, but both contain the ligand-binding subunit AhR. (Gene Ontology, GO_0034751)
Genes: AHR, AHRR

## clathrin-sculpted glutamate transport vesicle membrane
The lipid bilayer surrounding a clathrin-sculpted glutamate transport vesicle. (Gene Ontology, GO_0060203)
Genes: RAB3A, SLC17A7, SYT1, VAMP2

## interleukin-5 receptor complex
A protein complex that binds interleukin-3; comprises an alpha and a beta subunit. The alpha chain is specific to the interleukin-5 receptor, whereas the beta chain is shared with the receptors for granulocyte-macrophage colony-stimulating factor and interleukin-3. (Gene Ontology, GO_0005895)
Genes: SDCBP

## ctf18 rfc-like complex
A heptameric complex related to replication factor C, which loads the DNA polymerase processivity factor proliferating cell nuclear antigen (PCNA) onto DNA and plays a vital role in chromosome cohesion. In Saccharomyces the subunits are known as Ctf18p, Rfc2p, Rfc3p, Rfc4p, Rfc5p, Dcc1p, and Ctf8p. (Gene Ontology, GO_0031390)
Genes: DSCC1

## nuclear condensin complex
A multisubunit protein complex that plays a central role in the condensation of chromosomes that remain in the nucleus. (Gene Ontology, GO_0000799)
Genes: NCAPD3

## smad3-smad4 protein complex
A heteromeric SMAD protein complex that contains SMAD3 and SMAD4. (Gene Ontology, GO_0071146)
Genes: SNW1

## tle3-aes complex
A transcriptional repressor complex that consists of a heterodimer of the proteins Tle3 (also known as Grg3b) and Aes (Grg5), which are homologs of the Drosophila groucho gene product. (Gene Ontology, GO_0070722)
Genes: TBX15

## barr body
A structure found in a female mammalian cell containing an unpaired X chromosome that has become densely heterochromatic, silenced and localized at the nuclear periphery. (Gene Ontology, GO_0001740)
Genes: MACROH2A1, MACROH2A2, H2AZ1, SMCHD1

## trappiii protein complex
A complex that functions in anterograde transport at the Golgi and also regulates autophagy. In yeast it includes at least the following subunits: Bet3 (as homodimer), Bet5, Trs20, Trs23, Trs31, Trs33, Trs85. TRAPPIII may include further, as yet undescribed, proteins. (Gene Ontology, GO_1990072)
Genes: TRAPPC8

## sublamina densa
The part of the basement membrane that lies beneath the lamina densa, containing anchoring fibrils, anchoring plaques, collagen fibers, and elastic fibers. (Gene Ontology, GO_0061618)
Genes: FRAS1

## protein phosphatase 4 complex
The complex formed by the catalytic subunit of protein phosphatase 4 plus a regulatory subunit. (Gene Ontology, GO_0030289)
Genes: PPP4C, PPP4R1, PPP4R2, PPP4R3A, PPP4R3B

## short-chain collagen trimer
Any collagen trimer that does not form fibrils and that is relatively short compared to the collagen trimers that do form fibrils. (Gene Ontology, GO_0005598)
Genes: COL8A1

## soss complex
A protein complex that functions downstream of the MRN complex to promote DNA repair and the G2/M checkpoint. The SOSS complex associates with single-stranded DNA at DNA lesions and is composed of SOSS-B (SOSS-B1/OBFC2B or SOSS-B2/OBFC2A), SOSS-A/INTS3 and SOSS-C/C9orf80. (Gene Ontology, GO_0070876)
Genes: INIP, INTS3, NABP1, NABP2

## inner acrosomal membrane
The acrosomal membrane region that underlies the acrosomal vesicle and is located toward the sperm nucleus. This region is responsible for molecular interactions allowing the sperm to penetrate the zona pellucida and fuses with the egg plasma membrane. (Gene Ontology, GO_0002079)
Genes: CD46, EQTN, TMEM190, TRIP11

## pentameric igm immunoglobulin complex
A circulating form of IgM consisting of a pentamer of IgM core units with a single J chain polypeptide. (Gene Ontology, GO_0071756)
Genes: JCHAIN

## serine protease inhibitor complex
A heterodimeric protein complex that contains a serine protease inhibitor and a protease; formation of the complex inhibits serine protease activity. (Gene Ontology, GO_0097180)
Genes: SERPINA5

## signal recognition particle
A complex of protein and RNA which facilitates translocation of proteins across membranes. (Gene Ontology, GO_0048500)
Genes: SRP14, SRP19, SRP54, SRP68, SRP72, SRP9

## invadopodium membrane
The portion of the plasma membrane surrounding an invadopodium. (Gene Ontology, GO_0071438)
Genes: DPP4, FAP, ITGA3, ITGB1, NOX1, PLAUR

## dentate gyrus mossy fiber
Distinctive, unmyelinated axons produced by granule cells. (Gene Ontology, GO_0044302)
Genes: MAPK8IP1

## intrinsic component of endosome membrane
The component of the endosome membrane consisting of the gene products that have some covalently attached part (e.g. peptide sequence or GPI anchor) which spans or is embedded in one or both leaflets of the membrane. (Gene Ontology, GO_0031302)
Genes: ECE1

## symbiont-containing vacuole membrane
The lipid bilayer surrounding a symbiont-containing vacuole, derived from both the host and symbiont. (Gene Ontology, GO_0020005)
Genes: AQP1, GBP2

## nlrp1 inflammasome complex
A protein complex that consists of two components, NLRP1 (NALP1) and caspase-1 or caspase-5. The exact mechanisms of NLRP1 activation remain obscure, but potassium ion efflux appears to be essential. (Gene Ontology, GO_0072558)
Genes: CASP1, CASP5, NLRP1, PYCARD

## myb complex
A multisubunit complex consisting of Myb and other proteins that regulates site specific DNA replication, gene amplification and transcriptional repression. (Gene Ontology, GO_0031523)
Genes: FLNA, MYBL2

## holliday junction resolvase complex
A protein complex that mediates the conversion of a Holliday junction into two separate duplex DNA molecules; the complex includes a single- or multisubunit helicase that catalyzes the extension of heteroduplex DNA by branch migration and a nuclease that resolves the junction by nucleolytic cleavage. (Gene Ontology, GO_0048476)
Genes: RAD51C, SLX4

